Phenotype: resistance to chemicals: increased (zaragozic acid A)
Species: Saccharomyces cerevisiae S288C
Database: Saccharomyces Genome Database phenotype annotations
Parent terms: is a resistance to chemicals: increased

Genes whose perturbation gives this phenotype (1):
- TPO1 (polyamine transporter TPO1): null, classical genetics PMID:11342098
